# NR2E1 (nuclear receptor subfamily 2 group E member 1)

Organism: Homo sapiens
Source: ChEA3 tissue library, skin
Content: genes co-expressed with the factor in samples of this tissue

Co-expressed genes (300):
PNOC, HINT2P1, RP11-448K10.1, SOSTDC1, ZFYVE9P2, LHX2, OR7E115P, RP11-465I4.3, CNTN4, VTA1P1, QRSL1P1, HIGD1AP6, WFIKKN2, LOXHD1, ALAD, CREB5, RP1-69B13.2, DPPA2P3, GRM1, NPBWR1, RP4-668E10.3, LGR5, CHMP1B2P, OR11H13P, PGAP1,
NPNT, IRF2BP2, ZNF124, TAS2R63P, CYP39A1, MXI1, GRHL2, ASXL3, SIGLEC20P, DMD, ATXN7L3B, RP11-927P21.6, SLC16A10, DISP1, CNTN6, AC011242.5, MFAP3L, KCNT2, RP11-107C16.2, SATB1, SLC30A3, ST3GAL6, ADGRB3, RPL39P29, OTX1,
RP5-1059H15.1, CYP4F11, ABCA5, FGFBP2, NFIB, EPS15, CD34, RAPGEF4, ODAD2P1, GALNTL6, CARS1P2, TMEM106B, ATRNL1, HDAC1P2, AHCYL2, TSPEAR, AFTPH, MTURN, BCL11A, SLC44A5, CTB-47B8.4, ATP7A, LIPT1P1, CST2, RP11-386B1.1,
HFM1, MAP3K1, WNK1, MEGF9, RCAN3, AKAP19, OR5AK3P, ROPN1B, LHFPL3, PYURF, TRPM7, ABI1, RPS4XP5, CNTN1, FBXW7, ARHGEF26, VPS36, GUCY2C, SLC22A3, TPRG1, PYGO1, CA5B, SCN4B, KMT2E, EXOC6B,
MREG, ARL5AP3, KCNG3, GATAD2B, TIAM1, PCMTD2, SPTLC3, CT47A11, CT47A10, CT47A2, CT47A3, CT47A4, CT47A5, CT47A8, CT47A9, AC005251.3, GSTA4, SGK3, SIAH1, CD1A, GAGE12J, SCN3A, LGI4, ZNF711, IQANK1,
SLC7A8, GPR37, BTC, PCARE, FRZB, MTND2P2, ROBO1, RP11-163O19.16, RP11-452D12.1, WFDC11, TULP4, UBE4B, PANK1, ATAD2B, LRRK2, CLVS2, CCSER1, TMEM144, SMARCA2, USP32P1, GAN, NINJ2, ANKRD26P1, AC002310.17, HACE1,
OR2D3, MAP4K5, GABRA4, KIF21A, RP11-812D23.1, LDLRAD3, SLITRK2, CNOT2, FRRS1, FAM135A, CTB-2L9.1, NAB1, AADACL2, BARX2, GAPT, R3HDM2, MRTFB, AC005105.2, GATM, ALX1, CNTNAP3B, RMND5A, CPEB2, BAZ2B, RP11-393N4.1,
SLC2A13, SRD5A1, CHL1, RP11-231E6.3, HEATR5B, CLCN3, GPR137B, RP11-504P24.3, LRATD1, SLC25A30, USP6, ADAMTSL3, CHRFAM7A, ZC3H6, BRWD3, H3-3A, SHPRH, C11orf71, SLC44A1, CLDND1, ZDHHC15, FBXO25, DDHD2, RP11-145O15.2, AP002962.1,
CHPT1, CARMIL1, CLEC2A, FGD4, HIBCH, TBC1D32, MRPS35P3, TPH2, SCD5, CRTAC1, BP-21201H5.1, RPL41P2, OR9N1P, BCL2, GXYLT1P4, RP5-1000K24.2, ANKRD46, PRRG4, DLG2, SLC6A11, EGR3, ZFP14, CA13, RMP64, IGSF11,
LAPTM4A, ISOC1, CILK1, PUM2, MTUS1, LMBRD1, FBXO3, RPL31, CST1, MBTD1, RPL23, PREPL, MYB, TBC1D8B, NPM1P41, CYP46A1, RP11-452N17.1, AP000889.2, MBNL2, PPP1R2, MTND2P11, IQCF3, FBXO7, HTRA4, RETREG1,
DEPTOR, MUC15, ABO, RP11-526A4.1, FOXO1, KIAA1328, NIN, XK, PLB1, NHLRC2, HPGD, RXRG, KRT77, LRRC1, SLC16A7, AFF2, CD164, PRKG2, RP11-557C9.1, STX7, CC2D2B, RNF152, DYNC1I1, SLC25A27, RAB1A,
ADGRG4, ELMOD1, FAM153B, ASTN2, NIPAL1, CTBS, SORD2P, MTND6P16, TRAPPC3L, APLF, OR4A14P, GPNMB, HUNK, CXorf66, NKAIN3, CBR4, MTND6P19, ATP6V1A, FCER1A, BMPR2, HIPK1, SHTN1, MTND2P29, RP11-342F21.1, RP11-749H20.3
